# sensory perception of salty taste

Organism: Rattus norvegicus
Source: Gene Ontology annotations
Aspect: biological process
Evidence codes: ISO sequence orthology; ISS sequence or structural similarity; NAS non-traceable author statement

The series of events required to receive a salty taste stimulus, convert it to a molecular signal, and recognize and characterize the signal. This is a neurological process.

Genes annotated directly (4):
- Scnn1g (sodium channel epithelial 1 subunit gamma): involved in, NAS PMID:22983350
- Scnn1a (sodium channel epithelial 1 subunit alpha): involved in, NAS PMID:22983350
- Tmc4 (transmembrane channel-like 4): involved in, ISS; ISO
- Scnn1b (sodium channel epithelial 1 subunit beta): involved in, NAS PMID:22983350

Complexes and other annotated entities (1):
- Amiloride-sensitive sodium channel complex, alpha-beta-gamma: involved in, NAS PMID:22983350

Identifier: GO:0050914
Synonyms: salty taste perception
Parent terms: is a sensory perception of taste
